# nuclear envelope organization

Organism: Gallus gallus
Source: Gene Ontology annotations
Aspect: biological process
Evidence codes: IBA biological aspect of ancestor; IEA electronic annotation; ISS sequence or structural similarity

A process that is carried out at the cellular level which results in the assembly, arrangement of constituent parts, or disassembly of the nuclear envelope.

Genes annotated directly (6):
- LMNB1 (lamin B1): involved in, IBA; IEA; ISS
- LMNB2 (lamin B2): involved in, IBA
- A0A8V0YZ16: involved in, IEA
- LMNA (lamin A/C): involved in, ISS; IBA
- LEMD2 (LEM domain containing 2): involved in, IEA
- LMNAL (lamin A/C like): involved in, IBA

Further genes annotated to more specific terms (21):
CHMP4B NEMP1 BROX TOR1B ANKLE2 CHMP2A TARDBP TMEM43 CHMP5 SPAST CHMP1B CHMP6 CHMP4C GAPDH CHMP7 CHMP2B LOC417192 CHMP3 LEMD3 TOR1A AKAP8L

Identifier: GO:0006998
Synonyms: nuclear envelope organisation
Parent terms: is a membrane organization; part of nucleus organization; part of endomembrane system organization
Child terms with annotated genes: nuclear membrane organization (22)
